Organism: Xenopus tropicalis
Source: Gene Ontology annotations
Aspect: molecular function
Evidence codes: IEA electronic annotation

Genes annotated directly (1):
- pten (phosphatase and tensin homolog): enables, IEA

GO term: inositol-1,3,4,5-tetrakisphosphate 3-phosphatase activity
Catalysis of the reaction: 1D-myo-inositol 1,3,4,5-tetrakisphosphate + H2O = 1D-myo-inositol 1,4,5-trisphosphate + phosphate.
Identifier: GO:0051717
Parent terms: is a inositol tetrakisphosphate phosphatase activity
